# GO0046835 carbohydrate phosphorylation

Organism: Mus musculus
Source: miEAA, miRWalk GO mature

microRNAs (5):
- mmu-miR-181b-5p
- mmu-miR-340-5p
- mmu-miR-324-3p
- mmu-miR-136-5p
- mmu-miR-15a-5p
